Organism: Mus musculus
Source: miEAA, miRTarBase mature

microRNAs (1):
mmu-miR-26a-5p

microRNA set: Arcn1
